Organism: Homo sapiens
Source: Harmonizome dataset TargetScan Predicted Nonconserved microRNA Targets
Set type: microRNA
Association: target gene-microRNA associations predicted using nonconserved miRNA seed sequences
Measurement: association by computational motif search

Genes (216):
DUSP9, BLOC1S2, C6orf132, DCLRE1B, LPL, RASAL1, PDGFC, HADHB, SMCO1, ALG13, GPX6, NNT, ZNF583, TCAIM, SKI, CCDC9B, TNS1, POLR2E, ARPC1B, IGF2, XKR3, KLK10, VPS36, SLC35E4, ZZEF1,
MAB21L3, PRKCA, FAM162A, SLC8A1, FAM163A, NAIP, GLB1L3, GATA6, FCHSD2, MFSD8, VAMP3, TBX5, PCDHA1, GAREM1, PCDHA3, PCDHA6, PCDHAC1, PCDHAC2, PCDHA2, PCDHA11, PCDHA7, PCDHA4, PCDHA10, PCDHA12, PCDHA13,
PCDHA5, PCDHA8, DRAM1, NFATC4, PCDHA9, MACROD2, WSCD2, GALNT12, MRPS26, DEFB132, ENKUR, ATAD2B, MRE11, RBL1, DGKG, PPP1R3D, ANO6, AQP3, MED24, OTUD6A, REL, SNRNP25, ATP6V0E1, CEBPA, SIGLEC12,
NFATC1, SEC14L5, ENTPD3, LHX2, PHKA1, CFAP251, TFAP4, COQ5, SLC36A1, LTBP3, LIX1, GNA12, RBM47, RYK, MYORG, CHST6, ZAR1, FLAD1, FAM161B, KIR2DL3, VPS37C, ADRA1D, S1PR3, FARP1, NCAPH,
CAV3, ASCL4, ADARB2, CRACR2A, CYB561D1, DPP9, CDK2, FREM2, FANCD2, NSRP1, UBXN1, ADI1, LY6E, SNTB1, FAM156B, FAM156A, SLC8B1, RAD51, ATP2C1, APP, AGFG1, SEPTIN9, METTL17, ANKRD45, MYL6,
MALL, NFYB, IRGQ, TFF3, GJB4, SSTR2, SFXN1, DGAT1, HCAR3, GRK3, CMTM7, PATL2, CDC42EP3, B3GNT6, RUNX2, IFI16, MED20, WDR76, POLR2D, CTNNA3, DOP1A, ANKMY2, NUDT19, CPSF4, PNKD,
SRCIN1, CEP135, ADGRL2, LDAF1, SRPK3, FSD1L, FCRL2, PEX11G, MAP3K9, FURIN, PTPMT1, NPY1R, FNDC10, SRD5A3, AAMDC, TRMT2B, CD93, MICB, GPR171, GPRC5C, ZNF431, PLAG1, RAB39A, SEC24D, TIMM8A,
ZFP30, MYO5C, RPL37, BLOC1S5, LRRC20, CENPU, TRIB3, CFAP53, LGR4, AARSD1, KIF21A, ZSCAN2, CTNND2, PRKAA2, CYP4F3, HDAC8, S1PR2, ZMYM1, ABCD2, ADCY2, CD84, EBF3, CMTM4, PDLIM3, DEXI,
CCND2, BBS12, CABLES2, LYPD3, SLC4A8, ATP11A, STK25, JPH4, CCR3, ZBED4, TRPC5OS, STX18, ACTR5, BTG3, SLITRK2, CRTC3

Gene set: hsa-miR-3622a-5p
Link: http://www.targetscan.org/cgi-bin/targetscan/vert_70/targetscan.cgi?mirg=hsa-miR-3622a-5p
